Organism: Mus musculus
Source: Enrichr library miRTarBase 2017
Set type: experimentally supported targets of a microRNA
Resource: http://mirtarbase.mbc.nctu.edu.tw/

Genes (9):
- Sox7 (SRY (sex determining region Y)-box 7)
- Srrm4 (serine/arginine repetitive matrix 4)
- Myt1l (myelin transcription factor 1-like)
- Epha4 (Eph receptor A4)
- Hif1an (hypoxia-inducible factor 1, alpha subunit inhibitor)
- Tet1 (tet methylcytosine dioxygenase 1)
- Dffb (DNA fragmentation factor, beta subunit)
- Psd3 (pleckstrin and Sec7 domain containing 3)
- Ago1 (argonaute RISC catalytic subunit 1)

Gene list: mmu-miR-672-5p
